# progressive familial heart block type IA

Organism: Saccharomyces cerevisiae S288C
Source: Alliance of Genome Resources disease annotations
Evidence codes: IEA electronic annotation

A progressive familial heart block characterized by autosomal dominant inheritance of cardiac bundle branch disorder that may progress to complete heart block that has material basis in mutation in the SCN5A gene on chromosome 3p21.

Associated genes (1):
- CCH1 (calcium channel protein CCH1): implicated via orthology, IEA based on SCN5A (Hsa)

Identifier: DOID:0111074
Synonyms: PCCD; PFHB1A; PFHBIA; PROGRESSIVE FAMILIAL HEART BLOCK, TYPE 1A
Parent terms: is a autosomal dominant disease; is a Bundle-Branch Block; is a Progressive Familial Heart Block Type I
